Compound: venlafaxine
Species: Homo sapiens
Database: DSigDB
Evidence: approved drug, PubChem bioassay activity

Targets (3):
- SLC6A4 (solute carrier family 6 member 4): IC50 0.00718 uM; IC50 0.027 uM; IC50 0.031 uM; IC50 0.035 uM
- SLC6A2 (solute carrier family 6 member 2): Ki 0.385 uM; IC50 0.535 uM; IC50 0.581 uM; IC50 0.68 uM
- SLC6A3 (solute carrier family 6 member 3): IC50 7.34 uM; IC50 9.12011 uM
